VAV1
Homo sapiens, Harmonizome dataset Pathway Commons Protein-Protein Interactions

vav 1 guanine nucleotide exchange factor. This gene is a member of the VAV gene family. The VAV proteins are guanine nucleotide exchange factors (GEFs) for Rho family GTPases that activate pathways leading to actin cytoskeletal rearrangements and transcriptional alterations. The encoded protein is important in hematopoiesis, playing a role in T-cell and B-cell development and activation. The encoded protein has been identified as the specific binding partner of Nef proteins from HIV-1. Coexpression and binding of these partners initiates profound morphological changes, cytoskeletal rearrangements and the JNK/SAPK signaling cascade, leading to increased levels of viral transcription and replication. Alternatively spliced transcript variants encoding multiple isoforms have been observed for this gene. [provided by RefSeq, Apr 2012] (NCBI Entrez Gene Database, 7409)

Link: http://www.ncbi.nlm.nih.gov/gene/7409
Set type: interacting protein
Association: protein-protein associations from low-throughput or high-throughput protein-protein interaction data
Measurement: association by data aggregation

Genes (299):
ABI1, ABI2, ABL1, ACTA1, ADAP1, AKT1, AKT2, AKT3, AOC3, APC, AR, ARAP3, ARF6, ARHGAP1, ARHGAP10, ARHGAP12, ARHGAP15, ARHGAP26, ARHGAP4, ARHGAP42, ARHGAP5, ARHGAP6, ARHGAP8, ARHGAP9, ARHGDIA,
ARHGDIB, ARHGEF4, AXL, B2M, BAIAP2, BCR, BLK, BLNK, BRK1, BTC, BTK, CASP3, CBL, CBLB, CD19, CD247, CD28, CD3D, CD3E, CD3G, CD4, CD5, CD80, CD86, CD8A,
CD8B, CDC37, CDC42, CEP43, CNTRL, CPSF6, CRK, CUX1, CXCR4, CYFIP2, CYTH1, CYTH2, CYTH3, DBNL, DNM2, DOCK2, DOK1, DVL1, DVL2, DVL3, EED, EGF, EGFR, EMD, EPOR,
EPS8, ERBB2, ERBB3, ERBB4, EREG, EZH2, FCER1A, FCER1G, FCGR1A, FCGR2A, FCGR3A, FGF1, FGF10, FGF16, FGF17, FGF18, FGF19, FGF2, FGF20, FGF22, FGF23, FGF3, FGF4, FGF5, FGF6,
FGF7, FGF8, FGF9, FGFR1, FGFR1OP2, FGFR2, FGFR3, FGFR4, FGR, FRS2, FYN, GAB1, GAB2, GNB1, GNB2, GNB3, GNB4, GNB5, GNG10, GNG11, GNG12, GNG13, GNG2, GNG3, GNG4,
GNG5, GNG7, GNG8, GNGT1, GNGT2, GRAP2, GRB2, GSN, HBEGF, HCK, HLA-A, HLA-DRA, HLA-DRB1, HLA-E, HNRNPK, HRAS, HSP90AA1, IGHE, IGHG1, IGHG2, IGHG3, IGHG4, IGKC, IGKV1-5, IGKV4-1,
IGLC1, IGLC2, IGLC3, IGLC6, IL3RA, IL6, IL6R, IL6ST, INSR, IRS1, IRS2, ITGB2, ITK, ITPR1, ITPR2, ITPR3, JAK1, JAK2, JUN, KDR, KHDRBS1, KIT, KITLG, KL, KLB,
KLRC2, KLRD1, KLRK1, LAT, LAT2, LCK, LCP2, LMNA, LMO4, LRRFIP1, LYN, MAP2K1, MAPK1, MERTK, MET, MS4A2, MTOR, MYO18A, NCK1, NCKAP1, NEK3, NOTCH1, NRG1, NRG2, NRG3,
NRG4, OPHN1, PAG1, PAK1, PAK2, PDGFA, PDGFB, PDGFRA, PDGFRB, PDPK1, PHAX, PIK3AP1, PIK3CA, PIK3CB, PIK3CD, PIK3CG, PIK3R1, PIK3R2, PIK3R3, PIK3R5, PIK3R6, PIP4K2A, PIP4K2B, PIP5K1A, PIP5K1B,
PIP5K1C, PLCG1, PLCG2, PRKCQ, PRLR, PTEN, PTK2, PTK2B, PTPN11, PTPN22, PTPN6, RAC1, RAC2, RAC3, RACGAP1, RAF1, RHOA, RHOB, RHOBTB1, RHOBTB2, RHOC, RHOD, RHOF, RHOG, RHOH,
RHOJ, RHOQ, RHOT1, RHOT2, RHOU, RHOV, S100B, SGK1, SH2D2A, SH3BP2, SHB, SHC1, SIAH1, SIAH2, SLA, SOCS1, SOS1, SPI1, SRC, SRGAP1, SRGAP3, SUZ12, SYK, TEC, TRAT1,
TREM2, TRIM24, TUBA1A, TUBA4A, TUBB, TXK, TYK2, TYROBP, UBC, VAV2, VAV3, VCP, VEGFA, WAS, WASF1, WASF2, WASF3, XRCC5, XRCC6, YES1, ZAP70, ZMYM2, ZNF655, ZYX
